CLEC17A (Homo sapiens): relations recorded in curated interaction databases

CLEC17A interacts with ASGR2 (IntAct/BioGRID) [PMID 32296183]; ATP6V0C (IntAct/BioGRID) [PMID 32296183]; BLNK (BioGRID) [PMID 21822214]; CLDN8 (IntAct/BioGRID) [PMID 32296183]; CTXN3 (IntAct/BioGRID) [PMID 32296183]; CXCL9 (IntAct/BioGRID) [PMID 32296183]; FAM3C (IntAct/BioGRID) [PMID 32296183]; GPR152 (IntAct/BioGRID) [PMID 32296183]; IGFBP5 (IntAct/BioGRID) [PMID 32296183]; NCK2 (IntAct/BioGRID) [PMID 32296183]; NINJ2 (IntAct/BioGRID) [PMID 32296183]; OLFM4 (IntAct/BioGRID) [PMID 32296183]; PELI1 (IntAct/BioGRID) [PMID 32296183]; PELI2 (IntAct/BioGRID) [PMID 32296183]; RPRM (IntAct/BioGRID) [PMID 32296183]; SEC23A (IntAct/BioGRID) [PMID 32296183]; SMIM3 (IntAct/BioGRID) [PMID 32296183]; TM4SF4 (IntAct/BioGRID) [PMID 32296183]; TMEM140 (IntAct/BioGRID) [PMID 32296183]; TMEM201 (IntAct/BioGRID) [PMID 32296183]; TMEM218 (IntAct/BioGRID) [PMID 32296183]; UPK2 (IntAct/BioGRID) [PMID 32296183].